Relations of Homo sapiens IRF2BP2 in curated interaction databases, through Pathway Commons

IRF2BP2 interacts with ACTC1 (BioGRID) [PMID 30890647]; AR (IntAct/BioGRID) [PMID 33640491, 34585037]; ASF1A (BioGRID) [PMID 34079125]; BAG1 (BioGRID) [PMID 33961781]; BAG2 (BioGRID) [PMID 33961781]; BCOR (BioGRID) [PMID 33722704]; BRD4 (BioGRID) [PMID 32416067, 35987950]; C9orf78 (BioGRID) [PMID 35241646]; CBFA2T2 (BioGRID) [PMID 26593974]; CBFA2T3 (BioGRID) [PMID 26593974]; CCNL2 (IntAct/BioGRID) [PMID 26186194, 28514442, 33961781]; CDK11B (BioGRID) [PMID 26593974]; CHRNA10 (BioGRID) [PMID 33961781]; CUL3 (BioGRID) [PMID 35563538]; CUTC (BioGRID) [PMID 22863883]; DEK (BioGRID) [PMID 22863883]; E2F4 (BioGRID) [PMID 35253629]; EIF4H (BioGRID) [PMID 26344197]; ELAVL1 (BioGRID) [PMID 19322201]; ELK3 (IntAct/BioGRID) [PMID 35140242]; ERBB2 (IntAct/BioGRID) [PMID 31980649]; ERBB3 (IntAct/BioGRID) [PMID 31980649]; ERBB4 (IntAct/BioGRID) [PMID 31980649]; ESR1 (BioGRID) [PMID 23403292]; FHIP1B (IntAct) [PMID 34882091].
IRF2BP2 interacts with FOSL2 (IntAct/BioGRID) [PMID 26186194, 28514442, 33961781]; FOXC1 (BioGRID) [PMID 34551306]; GANAB (BioGRID) [PMID 22863883]; GCHFR (IntAct/BioGRID) [PMID 28514442, 33961781]; GMPS (BioGRID) [PMID 35831314]; HDAC2 (BioGRID) [PMID 30737378]; HDAC3 (BioGRID) [PMID 26593974]; HMG20A (BioGRID) [PMID 26593974]; HNF4A (IntAct/BioGRID) [PMID 35140242, 35609419]; HSPA1A (BioGRID) [PMID 33961781]; HSPA1B (BioGRID) [PMID 33961781]; HSPA2 (BioGRID) [PMID 33961781]; HSPA7 (BioGRID) [PMID 33961781]; IRF2 (IntAct/BioGRID/HPRD) [PMID 12799427, 21903422, 28514442, 30833792, 33961781]; IRF2BP1 (IntAct/BioGRID) [PMID 21444724, 26593974, 28514442, 33961781, 35831314]; IRF2BPL (BioGRID) [PMID 21444724, 26344197, 26593974, 35831314]; KCTD10 (BioGRID) [PMID 31280863]; KLF10 (IntAct/BioGRID) [PMID 35140242]; KLF3 (IntAct/BioGRID) [PMID 35140242]; LDB1 (BioGRID) [PMID 26593974]; LMO2 (IntAct/BioGRID) [PMID 28514442, 33961781]; MTNR1B (IntAct/BioGRID) [PMID 26514267]; MYC (BioGRID) [PMID 30415952]; NAA40 (BioGRID) [PMID 33916271]; NCOR1 (BioGRID) [PMID 26593974].
IRF2BP2 interacts with NCOR2 (BioGRID) [PMID 26593974]; NFATC2 (BioGRID) [PMID 21576369, 27637333]; NFIA (IntAct/BioGRID) [PMID 35140242]; NFIB (IntAct/BioGRID) [PMID 35140242]; NFIX (IntAct/BioGRID) [PMID 35140242]; NKX2-1 (BioGRID) [PMID 28192407]; NR3C1 (BioGRID) [PMID 28611094, 31182584]; NTRK1 (BioGRID) [PMID 25921289]; NUDT9 (BioGRID) [PMID 35831314]; NUP35 (BioGRID) [PMID 32344865]; PARP1 (BioGRID) [PMID 35013556]; PAX6 (IntAct/BioGRID) [PMID 35140242]; PIAS4 (BioGRID) [PMID 33961781]; PINK1 (BioGRID) [PMID 31300519]; PLEKHA4 (BioGRID) [PMID 31091453]; PML (BioGRID) [PMID 34795231]; PPP1CA (BioGRID) [PMID 29669786]; PRKN (BioGRID) [PMID 35987950]; RBM39 (BioGRID) [PMID 16051665]; RBM45 (IntAct/BioGRID) [PMID 26979993]; RPN2 (BioGRID) [PMID 36168628]; SCRIB (BioGRID) [PMID 33961781]; SH3KBP1 (BioGRID) [PMID 19531213]; SIN3A (BioGRID) [PMID 26593974]; SIRT6 (BioGRID) [PMID 26186194, 33961781].
IRF2BP2 interacts with SLX4 (BioGRID) [PMID 37071664]; SMG7 (BioGRID) [PMID 29395067]; SOX2 (BioGRID) [PMID 28794006]; SOX6 (IntAct/BioGRID) [PMID 35140242]; SP7 (IntAct/BioGRID) [PMID 35140242]; SPEN (BioGRID) [PMID 26593974]; SSBP3 (BioGRID) [PMID 26593974]; STIP1 (BioGRID) [PMID 35831314]; TAL1 (BioGRID) [PMID 26593974]; TBXT (IntAct/BioGRID) [PMID 35140242]; TCF12 (BioGRID) [PMID 26593974]; TCF3 (BioGRID) [PMID 26593974]; TCF4 (BioGRID) [PMID 26593974]; TEAD1 (IntAct/BioGRID) [PMID 35140242]; TES (BioGRID) [PMID 28378594]; THOC1 (BioGRID) [PMID 29395067]; TLE3 (BioGRID) [PMID 37689310]; TLX1 (IntAct/BioGRID) [PMID 35140242]; TRIM25 (BioGRID) [PMID 29117863]; TRIM37 (BioGRID) [PMID 32908313]; TRRAP (BioGRID) [PMID 26593974]; UPRT (IntAct/BioGRID) [PMID 26186194, 28514442, 33961781]; VASP (BioGRID) [PMID 35831314]; VGLL4 (IntAct/BioGRID) [PMID 20702774, 26186194, 28514442, 33961781]; VIRMA (BioGRID) [PMID 29507755].
IRF2BP2 interacts with ZRANB1 (BioGRID) [PMID 35944360].
IRF2BP2 is in a complex with IRF2BP1 (CORUM) [PMID 21444724]; IRF2BPL (CORUM) [PMID 21444724].